Organism: Homo sapiens
Source: miEAA, GO Annotations indirect mature

microRNAs (12):
hsa-miR-16-5p, hsa-miR-5000-5p, hsa-miR-3919, hsa-miR-4665-3p, hsa-miR-6758-5p, hsa-miR-3127-5p, hsa-miR-6856-5p, hsa-miR-3918, hsa-miR-4650-5p, hsa-miR-4756-3p, hsa-miR-1908-3p, hsa-miR-655-5p

microRNA set: catecholamine catabolic process (GO:0042424)
